Gene set: GOBP_SYNAPSE_MATURATION
Species: Homo sapiens
Database: MSigDB 2026.2.Hs, GO biological process
Description: synapse maturation
Exact source: GO:0060074

Members (38):
- ADGRB3 (adhesion G protein-coupled receptor B3)
- AGO2 (argonaute RISC catalytic component 2)
- ANAPC2 (anaphase promoting complex subunit 2)
- ARHGEF15 (Rho guanine nucleotide exchange factor 15)
- BCAN (brevican)
- C1QL2 (complement C1q like 2)
- CAMK2B (calcium/calmodulin dependent protein kinase II beta)
- CDC20 (cell division cycle 20)
- CNTNAP1 (contactin associated protein 1)
- CX3CR1 (C-X3-C motif chemokine receptor 1)
- DAB1 (DAB adaptor protein 1)
- DAB2IP (DAB2 interacting protein)
- DISC1 (DISC1 scaffold protein)
- DLGAP4 (DLG associated protein 4)
- FGF22 (fibroblast growth factor 22)
- FGF7 (fibroblast growth factor 7)
- IGSF21 (immunoglobin superfamily member 21)
- IGSF9 (immunoglobulin superfamily member 9)
- LNX1 (ligand of numb-protein X 1)
- NEFL (neurofilament light chain)
- NEURL1 (neuralized E3 ubiquitin protein ligase 1)
- NEUROD2 (neuronal differentiation 2)
- NRN1 (neuritin 1)
- NRXN1 (neurexin 1)
- PALM (paralemmin)
- PFN1 (profilin 1)
- PTEN (phosphatase and tensin homolog)
- RELN (reelin)
- ROCK1 (Rho associated coiled-coil containing protein kinase 1)
- SEMA7A (semaphorin 7A (JohnMiltonHagen blood group))
- SEZ6 (seizure related 6 homolog)
- SEZ6L (seizure related 6 homolog like)
- SEZ6L2 (seizure related 6 homolog like 2)
- SHANK1 (SH3 and multiple ankyrin repeat domains 1)
- SNX27 (sorting nexin 27)
- SYBU (syntabulin)
- VPS35 (VPS35 retromer complex component)
- YWHAZ (tyrosine 3-monooxygenase/tryptophan 5-monooxygenase activation protein zeta)
